Organism: Mus musculus
Source: miEAA, miRWalk GO mature

microRNAs (3):
- mmu-miR-205-5p
- mmu-miR-696
- mmu-miR-9-5p

microRNA set: GO0070997 neuron death
